GO term: L-citrulline catabolic process
Species: Homo sapiens
Database: Gene Ontology annotations
Description: The chemical reactions and pathways resulting in the breakdown of L-citrulline.
Identifier: GO:0019241
Synonyms: citrulline breakdown; citrulline catabolism; citrulline degradation
Parent terms: is a amino acid catabolic process; is a non-proteinogenic amino acid catabolic process
Aspect: biological process
Evidence codes: IMP mutant phenotype

Genes annotated directly (1):
- ASS1 (argininosuccinate synthase 1): involved in, IMP (occurs in liver; part of urea cycle; occurs in fibroblast) PMID:7977368
